Organism: Rattus norvegicus
Source: Gene Ontology annotations
Aspect: molecular function
Evidence codes: IBA biological aspect of ancestor; IDA direct assay; IEA electronic annotation; ISO sequence orthology; ISS sequence or structural similarity

Genes annotated directly (2):
- Mdh1: enables, IDA PMID:17447164; IEA; ISS; IBA; 1 more
- Mdh2: enables, IEA; IBA; ISO

GO term: L-malate dehydrogenase (NAD+) activity
Catalysis of the reaction: (S)-malate + NAD+ = oxaloacetate + NADH + H+.
Identifier: GO:0030060
Synonyms: NAD-L-malate dehydrogenase activity
Parent terms: is a malate dehydrogenase activity; is a oxidoreductase activity, acting on the CH-OH group of donors, NAD or NADP as acceptor
